# mature ovarian follicle

Organism: Homo sapiens
Source: TISSUES (Jensen lab), knowledge channel; confidence from 1 to 5
Aspect: BrendaTissueOBO

A liquid-filled cavity in a mammalian ovary containing a mature egg before ovulation.

Genes annotated directly (1):
- EEF1B2 (eukaryotic translation elongation factor 1 beta 2): confidence 4, UniProtKB-RC

Identifier: BTO:0000389
Parent terms: is a ovarian follicle
Child terms with annotated genes: granulosa cell (1)
